Organism: Homo sapiens
Source: Enrichr library Rummagene signatures
Set type: gene sets mined from supplementary tables of open-access papers
Resource: https://rummagene.com/

Labelled up (616):
EEIG1, TM2D1, OAZ2, SOX13, ZFP36L1, SURF4, OTUB1, ARL8B, BACH1, CD63, VPS28, YPEL2, CALD1, FKBP2, NPLOC4, ID3, TNFAIP1, GOLGA3, CHMP5, GATAD2B, PXDN, SQSTM1, CHMP2A, NINJ1, NDFIP1,
PNRC1, PTTG1IP, PYGB, INHBB, LAMB2, SPINT1, PINK1, MPZL1, IP6K2, FRS2, P4HB, ARPC3, MCL1, NUMA1, ZNF266, ANXA6, TAPBP, DIP2C, RAB6C, SEL1L, NPDC1, CPD, AGRN, GLUL, CLTC,
MYO1B, BLVRB, KRCC1, PCYOX1, ARHGAP32, HNRNPH2, SLC35E2B, FTL, PDCD6IP, PPIB, PCYT1A, TMEM106B, UQCC1, ENAH, SKP1, USP54, ARF4, RETREG3, MPZL3, CAPN1, ITM2B, PLXNB2, UBXN1, ERBB2, MYL6,
NHSL3, MAP1LC3B2, SEC62, SLC38A10, ZNF880, S100A10, HID1, GPRC5A, ABCA12, SLC35E2A, ZNF562, DCTN2, SMIM14, GTF2I, SKAP2, ANXA2P2, HCFC1R1, TPRG1L, CDKN2A, WDR26, UBE2B, RHOB, ERBB3, RAB11FIP4, LAMTOR2,
APOE, ALDH3B2, CHMP4BP1, EFHD1, RAB9A, MYL12A, TMEM50B, PJA2, DUSP1, MEAF6, H2AJ, ARMCX3, TUG1, ATP5IF1, IST1, MBNL2, NOP10, GLUD1, BRD2, PHPT1, MEGF9, PBXIP1, NEBL, IRF2BP2, RRAGC,
HGSNAT, CERS6, BCL2L1, SCYL2, CDH1, HERPUD1, CLIP1, NRBP1, TMBIM6, SORT1, YPEL5, WAC, MCCC1, PLEC, OXSR1, SPIN1, SLC11A2, S100A4, UBL3, KDM2A, NCOA3, PCF11, PLEKHF2, COX15, OSTC,
SOD3, BCAR1, MRFAP1L1, CD24, RBM47, TMBIM1, RAB27B, SELENOM, MIEN1, ZMYND8, CD46, VMP1, CD55, ZMYM2, PRRC2B, MAN1B1, TMEM150A, TMED3, SREBF2, TPM1, TBC1D20, PALLD, CALR, B2M, TP53INP1,
PLCB4, TMEM59, REST, BOD1L1, RAB6A, SCAND1, DAG1, QPRT, PLAAT3, RTN4, NECTIN4, KRT7, TMEM87B, ZBTB42, MARCHF6, CXADR, RCOR3, ATP6AP2, MISP, TMEM80, CREBBP, DDIT3, CYBRD1, TSC22D1, PEX16,
OGA, ARL6IP5, CITED2, PTPN14, ZC3H11B, PPT1, TNFSF10, EPN2, PRRC1, NUPR1, CANX, PGRMC2, LITAF, HSPA5, H3C13, OS9, DDX17, DYNC1H1, PSAP, PIP, TUFT1, MRFAP1, STOM, S100A9, H3-3A,
CASP4, ARRDC1, PXN, PKM, KTN1, SLC25A29, MARCKSL1, SOX4, YPEL3, CLDN4, PXMP4, ZDHHC7, RAB14, CD59, LURAP1L, STAT3, CALCOCO1, IRF2BPL, CCNI, VAT1, EFEMP1, ZC3H11A, ATMIN, ATF6, TOR1AIP2,
ELF3, TMEM134, PAWR, HDAC5, JMJD1C, ACTG1, GNS, RPS27L, KDM6B, ITGA6, SUN1, COMT, TMSB10, UBE2H, SMIM26, AP1G1, RNF114, ANXA2, IFT20, CELF1, LMNA, LAPTM4A, KRT80, CREB3L4, CDKN2B,
KDM4B, CSTB, MARCHF5, ELF5, UBE2E3, DBI, HEXIM1, SLC3A2, ALCAM, ATOSA, NDUFB7, TMEM165, NFIC, RGL2, RTN3, BAG1, WBP1L, ACTR3, AHNAK, SLC44A1, LEPROT, PDE4DIP, ATP6V0E1, CRIP2, GAA,
PDIA3, VAMP8, CRB3, H3C2, BST2, H1-2, TUBA1A, WASF2, USP9X, CAB39, ZNF644, ASS1, TXNRD1, CLU, TMEM40, SUSD6, PBX1, ARHGEF12, ZNF24, HOXB2, TSTD1, SRP14, UBL5, RHOV, DERA,
NAALADL2, RAB11FIP1, TMEM263, KLF6, CLIC3, TOB1, TMC4, FAM107B, TMEM127, NUDT4, CAMK2N1, H2AC8, MSI2, PHF14, CLIC1, SPTSSA, RAB1A, CD44, PDCD6, SLC39A1, RAB6D, S100A11, TMEM205, NDUFB4, KRT18,
SWSAP1, FUNDC1, SPOPL, STX16, GATA3, MGST3, CCDC6, SIDT2, MYL12B, OCIAD1, RAC1, ERP29, TC2N, PERP, RAB3D, DDX5, DUSP14, HSP90B1, MUC1, TMEM45B, CKB, KLF4, SCOC, DDR1, H2BC5,
CNPPD1, TMEM132A, FRAT2, CSAD, GPR107, OSBPL2, NCKAP1, EXOC7, CNN3, AAMDC, IGBP1C, LAMP2, SEC16A, UGCG, CD164, WDR83OS, SCARB2, ZNF385A, TTC14, BRD3OS, DST, GABPB1, NOTCH2, UBE2W, YAP1,
HSP90B2P, PLK2, DUSP3, BECN1, CCNG2, GLUD2, GSE1, ENDOV, ARL4D, ISG20, NME3, CYFIP1, JUP, H2AC25, PTK6, KLHL24, ZNF561, CDKN1A, ALDH3A2, RHOC, ATP6V0D1, DNAJC10, TMEM179B, IGBP1, RHOBTB3,
ARID5B, RABAC1, KDM5B, TMEM87A, NBDY, APP, CDC42EP4, SEZ6L2, ZNF462, RAD23B, ABCC5, S100A6, CASP5, GOLGA2, UBE4B, BAMBI, RAB5C, SPINT2, NBR1, ARHGEF37, CTNND1, CHMP4B, NFAT5, GABARAPL1, SEC31A,
GNAS, LIMK2, FOS, ATP2B1, AGPAT2, GOLGB1, EHF, COA3, DVL3, CANT1, TAOK3, GABARAPL2, STX3, ZBTB43, GPR137B, MIMS2, SETD7, TBC1D9, ZFYVE21, PPFIA1, ITGB1, RAB5B, IGSF3, H2AC4, PRKAR1A,
CSNK1A1, KYNU, CORO1B, MCFD2, CARD19, H3C14, SERF2, CNOT2, SUCO, GABARAPL3, ORMDL2, PEBP1, PYM1, SLC38A1, CLDN7, MYO6, SELENOP, CAMLG, SELENOS, LMTK3, LAMP1, BTG1, CD2BP2, PTPRF, CST3,
SLC40A1, PRDX1, GPNMB, LRRC75B, SARAF, APLP2, DAZAP2, PPP6C, AP3B1, UBC, VAV3, GNB1, SH3BGRL, GNMT, ERG28, MYH9, SH3GLB2, MXD4, ULK1, CNOT12, MAGED2, IER2, CIB1, INPPL1, NPEPPS,
TGIF1, DSP, SH3BGRL3, H3C15, EFHC1, TACSTD2, SLC39A6, GNAQ, NOTCH3, LASP1, ADAR, PMEPA1, GRN, ATP6V1B2, ATP1B1, SC5D, SF3B1, KRT19, TM9SF3, SEC61A1, PPP2R1A, SEC22B, BRD3, OSBPL9, PRDX5,
PIGP, TERF2IP, TSPO, JUND, DSTN, F11R, ABI1, USP53, COPZ1, LRBA, NMRAL1, TTC3, CD9, PIEZO1, LGALS3, SMIM29, PRSS22, SYF2, IQGAP1, DDB1, DYNC1I2, PAK2, SNX19, HAPSTR1, ATP6V1G1,
REEP5, CLDN3, MYLIP, MAP1LC3B, MPHOSPH6, MGST1, HOXC10, SPOP, JUNB, ZFAND6, LIMA1, RNF103, HSPB1, EPS15, COXFA4, LLGL2, PTPA, SPTLC2, EIF4A2, RNF11, ACSS1, TRIL, SDF2, WDR13, MINDY1,
BNIPL, SAT1, KRT8, PFDN5, H3-5, RAB11A, TCAF1, EIF1, FXYD3, GSN, GPATCH2L, SPTAN1, TP53I11, RNF213, KIAA1217, HYCC2

Gene list: PMC6718416-41467 2019 11721 MOESM6 ESM.xlsx-preAdapted SWNE up-Unnamed 0
Study: PMC6718416
